Organism: Homo sapiens
Source: Harmonizome dataset GeneRIF Biological Term Annotations
Set type: biological term
Association: gene-biological term associations from literature-supported statements describing functions of genes
Measurement: association by literature curation

Genes (320):
SERPINA1, ANKRD27, RAC1, RHOA, ARHGAP45, TM4SF5, KDR, PLD2, CDH4, CHRM1, STAT5A, CXCL12, NPHP4, CAV1, BMP4, RAB14, OBSCN, RAB21, ARAP2, SEPTIN4, DNM1, FBXW11, TSC1, HSPB7, BLZF1,
CDC42, ALK, GPSM1, MRTFA, PARD6A, ARF6, CCL2, RHEB, RAB31, TLR2, MCF2L, PYGM, ARHGDIB, MX1, CTNND1, GJA1, RBSN, RAB3A, GIMAP5, ICAM1, DNM1L, F11R, F2R, VPS26A, NPM1,
OCRL, NOX1, DOCK4, ITGA6, PLK1, RAP1A, VAMP7, NEDD9, SLIT2, ICMT, SBDS, GCC2, TBC1D16, RAB7A, PATJ, ADRA2A, RAB35, ARFGAP1, PLD1, PRKCA, TBC1D5, MIR21, SAR1A, RALA, RASGRP1,
RAB1B, CD28, GRIN3A, RHOG, GPN1, VPS29, RASSF5, RAC3, BCAR1, LCN2, FGD4, RAP2C, ITGB2, ITGB1, WASL, NME2, CSF1R, EEA1, PTK2, RGS9BP, DOCK10, RAC2, CHRM3, NRBP1, RIT2,
PRKCZ, PTGES, RAB11A, IQGAP1, DLC1, BCR, SEPTIN14, ADAP1, EGFR, RHOF, IGF1R, RAP1GDS1, ARHGAP35, MIR17, HOPX, TERT, RAB33B, ITGA3, PIK3CD, KRAS, RAB2A, ARL2BP, KIF9, ARF1, SLC28A3,
AGAP2, RANBP1, RASAL1, HGF, TBC1D2, GBP1, RACGAP1, BCL2, SSX2IP, RAB4A, RAB1A, TLR4, RRAD, MFN2, BCL2L1, TNPO2, STX1A, CASP3, RGS14, TEK, MAPK1, SEMA3F, RHOC, WNT3A, LRRK2,
PTPN12, ADRA2B, ARHGAP6, IGF2, PLCE1, GNAQ, SEC22B, ARL2, RAB8A, HIF1A, CDK5, RRAS, KIF23, ZFP36L1, CD81, HSPB8, SEMA4D, DOCK6, RAB9A, RAN, CDC37, RGS9, USH2A, TP53, PRKCD,
IL2, TFRC, TP53RK, APPL1, PIK3CA, RILP, SYNGAP1, GSPT2, ITGA4, VPS35, RHOB, CDKN1B, HSPB1, WAS, ARHGAP1, VIM, GEM, RGP1, FKBP8, TERF1, TIAM1, RAB11FIP1, EDN1, HTT, ATL1,
MAD2L2, PIK3CG, VAV2, STAT3, MAPK8IP1, MAPK3, LSG1, RAPGEF2, HECW1, DNM3, P2RX4, RAB6A, GIT1, PLEKHA3, MMAA, P2RY12, PARVA, DNM2, RASA1, RABL6, RCC1, ARHGDIA, RHOV, ARL13B, ARHGEF25,
ARHGEF2, DNAJC27, FIS1, ADRB2, TPPP, RGS2, PRKG2, ARHGAP31, RAP1B, AMOT, VAV3, RAP2B, MAPK12, RAB22A, NEK9, SH3BP4, VEGFA, PLIN3, F2RL3, SMURF1, P2RY1, MAPK8, APBA1, AKT1, RAPGEF3,
MYD88, ARHGAP15, TNC, FRMD7, CD151, OPTN, TACSTD2, ARL6, FYN, TIRAP, RPGRIP1L, KIF16B, MIR31, NCEH1, EXPH5, LMNA, RAB3B, PDGFRA, HSPB6, RHOQ, RAB5A, PTK2B, TSC2, RHOBTB3, PLCD1,
TNK2, VAV1, SHC1, MEN1, APPL2, RPGR, RELA, DGKZ, EPAS1, RUSC2, ILK, ROCK1, PREX2, TGFB1, ITGAL, ARHGAP26, RHOD, HACE1, MMUT, FBXO4, NKIRAS2, ADGRA2, RND1, FOXO4, SERPINB5,
UBA7, CCN3, SSX2, HDAC1, OPA1, GBP2, CFTR, CDH1, ARFRP1, PLXNB1, EXOC6, GORASP2, MAGI2, RND3, ITGA5, RALGPS1, RAB26, KCNJ2, RAP1GAP, MMP14

Set: gtpase
